microRNA set: Smarca4
Species: Mus musculus
Database: miEAA, miRTarBase mature

microRNAs (12):
- mmu-miR-136-5p
- mmu-miR-181a-5p
- mmu-miR-181b-5p
- mmu-miR-181c-5p
- mmu-miR-181d-5p
- mmu-miR-324-3p
- mmu-miR-329-3p
- mmu-miR-362-3p
- mmu-miR-377-3p
- mmu-miR-466f-3p
- mmu-miR-466i-3p
- mmu-miR-543-3p
